Organism: Canis lupus familiaris
Source: Gene Ontology annotations
Aspect: biological process
Evidence codes: IEA electronic annotation

Genes annotated directly (3):
- EDEM1 (ER degradation enhancing alpha-mannosidase like protein 1): involved in, IEA
- EDEM3 (ER degradation enhancing alpha-mannosidase like protein 3): involved in, IEA
- EDEM2 (ER degradation enhancing alpha-mannosidase like protein 2): involved in, IEA

GO term: endoplasmic reticulum mannose trimming
Any protein alpha-1,2-demannosylation that takes place in the endoplasmic reticulum quality control compartment (ERQC).
Identifier: GO:1904380
Synonyms: ER mannose trimming; ER protein alpha-1,2-demannosylation; protein alpha-1,2-demannosylation in endoplasmic reticulum; protein alpha-1,2-demannosylation in endoplasmic reticulum quality control compartment; protein alpha-1,2-demannosylation in ER; protein alpha-1,2-demannosylation in ER quality control compartment
Parent terms: is a protein alpha-1,2-demannosylation
